Organism: Homo sapiens
Source: Enrichr library DisGeNET
Set type: genes associated with a disease
Resource: https://www.disgenet.org

Genes (18):
APEX1 BCL2 CALD1 CD44 COL4A6 FH HMGA2 IGF2 KIT LIG4 MED12 MEN1 NDRG1 RBP1 S100A11 SLC2A1 TET1 WT1

Gene set: Smooth Muscle Tumor
